# diphosphomevalonate decarboxylase activity

Organism: Aspergillus nidulans FGSC A4
Source: Gene Ontology annotations
Aspect: molecular function
Evidence codes: IBA biological aspect of ancestor; IEA electronic annotation

Catalysis of the reaction: (R)-5-diphosphomevalonate + ATP = ADP + CO2 + H+ + isopentenyl diphosphate + phosphate.

Genes annotated directly (1):
- mvd1 (diphosphomevalonate decarboxylase MVD1): enables, IBA; IEA

Identifier: GO:0004163
Parent terms: is a carboxy-lyase activity
